Gene list: Clostridium sordellii
Species: Homo sapiens
Database: Enrichr library Rare Diseases AutoRIF ARCHS4 Predictions
Set type: genes associated with a disease
Resource: https://amp.pharm.mssm.edu/geneshot/

Genes (200):
ABCD1, ABCG8, ACSL1, ACSM5, AFM, AKR1C4, ALB, ALDH4A1, AMBP, AMPD3, ANGPTL3, ANXA11, AOX1, AP5B1, APH1A, APOA5, APOC1, APOC4-APOC2, APOH, AQP9, ARAP1, ARG1, ARHGEF10L, ARHGEF11, ARHGEF2,
ASGR2, ATRN, BCL3, C1QC, C1RL, C2, C3, C4A, C4BPA, C8A, C8B, CD14, CD68, CEBPB, CERS2, CFB, CHMP4B, CHST15, CPB2, CREG1, CTDSP1, CTSA, CTSD, CTSS, CTSZ,
CYP27A1, CYP2C8, CYP2C9, CYP4F3, DPYS, EFHD2, EHBP1L1, EHD1, ELF4, ELL, EMILIN2, EPHX1, F11, F2, FCGRT, FGA, FGB, FGL1, FOSL2, FTCD, FURIN, GAA, GAK, GK, GNAI2,
GNS, GRINA, GRN, H6PD, HAO1, HCK, HEXB, HGD, HP, HPR, ICAM1, IFNGR2, IGF2R, IL13RA1, IL6R, ISY1-RAB43, ITGAX, ITIH1, ITIH3, ITIH4, KHNYN, LAMP1, LASP1, LILRB2, LILRB3,
LITAF, LRP10, LYN, MAN2B1, MAPKAPK2, MAT1A, MBL2, MGAT1, MGAT4B, MINK1, MOB3C, MTND4P20, MVP, MYO9B, NADK, NAGLU, NCF2, NFKB2, NINJ1, NPL, NUCB1, OGFR, ORM1, ORM2, OSCAR,
PACSIN2, PAH, PFKFB3, PHC2, PICALM, PIK3R5, PILRA, PLAUR, PLEKHM2, PLEKHO2, PLG, PNPLA6, PPP1R18, PRKCD, PROC, PSAP, RAB35, RAB5C, RAPGEF1, RELB, RNF19B, RP5-966M1.6, RXRA, SBNO2, SDF4,
SELENOP, SERPINA1, SERPINA4, SERPINF2, SIGLEC9, SIRPA, SLC15A3, SLC22A1, SLC2A2, SLCO1B1, SLCO2B1, SPHK1, SPI1, SPSB1, SQOR, STAT6, STK40, STX11, TBC1D2B, TCIRG1, TDO2, TFE3, TGFB1, TGFBR2, TGOLN2,
TICAM1, TLN1, TLR2, TLR4, TLR8, TMBIM1, TMEM127, TMEM63B, TNFAIP2, TNFRSF14, TNFRSF1A, TNFRSF1B, TNIP1, TNS3, TOM1, TPP1, TRIM25, TYMP, UGT1A4, UNC93B1, VASP, WDR1, WDR81, ZC3H12A, ZDHHC5
